Organism: Homo sapiens
Source: Enrichr library Rummagene transcription factors
Set type: gene sets mined from supplementary tables of open-access papers
Resource: https://rummagene.com/

Genes (29):
- BRAF (B-Raf proto-oncogene, serine/threonine kinase)
- CCR2 (C-C motif chemokine receptor 2)
- CCRL2 (C-C motif chemokine receptor like 2)
- CEBPB (CCAAT enhancer binding protein beta)
- DEFB1 (defensin beta 1)
- IFNGR2 (interferon gamma receptor 2)
- IL12RB1 (interleukin 12 receptor subunit beta 1)
- IL13 (interleukin 13)
- IRF8 (interferon regulatory factor 8)
- ITGA6 (integrin subunit alpha 6)
- ITGAV (integrin subunit alpha V)
- KDR (kinase insert domain receptor)
- KRT14 (keratin 14)
- MMP9 (matrix metallopeptidase 9)
- MTOR (mechanistic target of rapamycin kinase)
- NOD2 (nucleotide binding oligomerization domain containing 2)
- PDGFA (platelet derived growth factor subunit A)
- PIK3R1 (phosphoinositide-3-kinase regulatory subunit 1)
- S100A9 (S100 calcium binding protein A9)
- SKP2 (S-phase kinase associated protein 2)
- SMAD4 (SMAD family member 4)
- SP1 (Sp1 transcription factor)
- STAT3 (signal transducer and activator of transcription 3)
- STAT4 (signal transducer and activator of transcription 4)
- THY1 (Thy-1 cell surface antigen)
- TPR (translocated promoter region, nuclear basket protein)
- TXNIP (thioredoxin interacting protein)
- UBA7 (ubiquitin like modifier activating enzyme 7)
- ZEB2 (zinc finger E-box binding homeobox 2)

Gene set: PMC10035254-40478 2023 1543 MOESM5 ESM.xlsx-Infant 1 IFN genes-ATF3 ATF3
Study: PMC10035254
